Organism: Homo sapiens
Source: Harmonizome

purine nucleobase salvage: ADA, MAPDA, APRT, ADA2, HPRT1, PRTFDC1
  Any process that generates purine nucleobases, one of the two classes of nitrogen-containing ring compounds found in DNA and RNA, from derivatives of them without de novo synthesis. (Gene Ontology, GO_0043096)
endocardium morphogenesis: NOTCH1, RBPJ
  The process in which the anatomical structure of the endocardium is generated and organized. The endocardium is an anatomical structure comprised of an endothelium and an extracellular matrix that forms the innermost layer of tissue of the heart, and lines the heart chambers. (Gene Ontology, GO_0003160)
regulation of forebrain neuron differentiation: GATA2, HES1, HES5, PROX1
  Any process that modulates the frequency, rate or extent of forebrain neuron differentiation. (Gene Ontology, GO_2000977)
response to camptothecin: BLM, PRKAA1, RAD51, SPIDR
  Any process that results in a change in state or activity of a cell or an organism (in terms of movement, secretion, enzyme production, gene expression, etc.) as a result of a camptothecin stimulus. (Gene Ontology, GO_1901563)
interleukin-11-mediated signaling pathway: IL6ST
  A series of molecular signals initiated by the binding of interleukin-11 to a receptor on the surface of a cell, and ending with regulation of a downstream cellular process, e.g. transcription. (Gene Ontology, GO_0038154)
positive regulation of central tolerance induction: FOXJ1
  Any process that activates or increases the frequency, rate, or extent of central tolerance induction. (Gene Ontology, GO_0002648)
cellular pigment accumulation: CD63, SHROOM2, SHROOM3
  The aggregation of coloring matter in a particular location in a cell, occurring in response to some external stimulus. (Gene Ontology, GO_0043482)
cortisol biosynthetic process: CACNA1H, CYP11B1, CYP11B2
  The chemical reactions and pathways resulting in the formation of cortisol, the steroid hormone 11-beta-17,21-trihydroxypregn-4-ene-3,20-dione. Cortisol is synthesized from cholesterol in the adrenal gland and controls carbohydrate, fat and protein metabolism and has anti-inflammatory properties. (Gene Ontology, GO_0034651)
trna transport: NOL6, XPOT
  The directed movement of tRNA, transfer ribonucleic acid, into, out of or within a cell, or between cells, by means of some agent such as a transporter or pore. (Gene Ontology, GO_0051031)
cellular response to norepinephrine stimulus: APLP1, BDNF, IL1RN
  Any process that results in a change in state or activity of a cell (in terms of movement, secretion, enzyme production, gene expression, etc.) as a result of a norepinephrine stimulus. Norepinephrine is a catecholamine that has the formula C8H11NO3; it acts as a hormone, and as a neurotransmitter in most of the sympathetic nervous system. (Gene Ontology, GO_0071874)
response to anesthetic: BDNF
  Any process that results in a change in state or activity of a cell or an organism (in terms of movement, secretion, enzyme production, gene expression, etc.) as a result of an anesthetic stimulus. An anesthetic is a substance that causes loss of feeling, awareness, or sensation. (Gene Ontology, GO_0072347)
autophagic vacuole maturation: EPG5, LIX1L, SNAPIN
  The process in which autophagic vacuoles (also called autophagosomes), double-membraned vacuoles containing cytoplasmic material, undergo a stepwise maturation. The process includes fusion with both endosomal and lysosomal vesicles providing an acidic environment and digestive function to the interior of the autophagic vacuole. (Gene Ontology, GO_0097352)
positive regulation of somatostatin secretion: ADCYAP1
  Any process that increases the rate, frequency, extent of the regulated release of somatostatin from secretory granules in the D cells of the pancreas. (Gene Ontology, GO_0090274)
detection of hormone stimulus: ABCG1
  The series of events in which a hormone stimulus is received by a cell and converted into a molecular signal. (Gene Ontology, GO_0009720)
pseudopodium assembly: SRGAP2, SRGAP2C
  The assembly of a pseudopodium by rearrangement of the actin cytoskeleton and overlying membrane. (Gene Ontology, GO_0031269)
endothelial cell fate commitment: ACVR1, RBPJ
  The commitment of a cell to an endothelial cell fate and its capacity to differentiate into an endothelial cell. (Gene Ontology, GO_0060839)
nitric oxide transport: AQP1, EDN1, HBB
  The directed movement of nitric oxide, nitrogen monoxide, into, out of or within a cell, or between cells, by means of some agent such as a transporter or pore. (Gene Ontology, GO_0030185)
b cell homeostatic proliferation: BAX, RAG2
  The non-specific expansion of B cell populations within a whole or part of an organism to reach to a total number of B cells which will then remain stable over time in the absence of an external stimulus. (Gene Ontology, GO_0002358)
negative regulation of synaptic vesicle exocytosis: BRAF, RAP1A, RAP1B
  Any process that stops, prevents or reduces the frequency, rate or extent of synaptic vesicle exocytosis. (Gene Ontology, GO_2000301)
eye pigmentation: ATP6AP2, HPS1, LEF1
  Establishment of a pattern of pigment in the eye of an organism. (Gene Ontology, GO_0048069)
negative regulation of complement-dependent cytotoxicity: IL13, IL4
  Any process that stops, prevents or reduces the frequency, rate or extent of complement-dependent cytotoxicity. (Gene Ontology, GO_1903660)
lung lobe formation: GATA4
  The developmental process pertaining to the initial formation of a lung lobe from unspecified parts. This process begins with the specific processes that contribute to the appearance of the lobe and ends when the structural rudiment is recognizable. A lung lobe is a projection that extends from the lung. (Gene Ontology, GO_0060464)
protein delipidation: ATG4A, ATG4B, ATG4C, ATG4D
  The breakage of covalent bonds to detach lipid groups from a protein. (Gene Ontology, GO_0051697)
regulation of growth rate: BNIPL, PARP1, WRN
  Any process that modulates the rate of growth of all or part of an organism. (Gene Ontology, GO_0040009)
response to acetate: CYP17A1
  Any process that results in a change in state or activity of a cell or an organism (in terms of movement, secretion, enzyme production, gene expression, etc.) as a result of an acetate stimulus. (Gene Ontology, GO_0010034)
dolichol biosynthetic process: DPAGT1
  The chemical reactions and pathways resulting in the formation of dolichols, any 2,3-dihydropolyprenol derived from four or more linked isoprene units. (Gene Ontology, GO_0019408)
regulation of nitrogen utilization: BAX, BCL2, NR1H4
  Any process that modulates the frequency, rate or extent of nitrogen utilization. (Gene Ontology, GO_0006808)
directional locomotion: GRIN2A, GRIN2C
  Self-propelled movement of a cell or organism from one location to another along an axis. (Gene Ontology, GO_0033058)
primary amino compound biosynthetic process: AGMAT, AZIN2, DDC, TPH1, TPH2
  The chemical reactions and pathways resulting in the formation of primary amino compound. (Gene Ontology, GO_1901162)
regulation of synaptic vesicle recycling: BTBD9, CDK5, NLGN1, SNCA, SYNJ1, TOR1A
  Any process that modulates the frequency, rate or extent of synaptic vesicle recycling. (Gene Ontology, GO_1903421)

Collection: GO Biological Process Annotations 2015
